Macrophages, Bladder
Homo sapiens, singleCellBase

Papers: Single-cell RNA sequencing reveals the tumor microenvironment and facilitates strategic choices to circumvent treatment failure in a chemorefractory bladder cancer patient
Tissue: Bladder

Markers, PMID 32460812 (8):
CD14, CD163, CD68, CD86, CSF1R, FCGR3A, LYZ, MS4A7
